Organism: Homo sapiens
Source: Harmonizome dataset GeneRIF Biological Term Annotations
Set type: biological term
Association: gene-biological term associations from literature-supported statements describing functions of genes
Measurement: association by literature curation

Genes (288):
ABCG5, ABCG8, ACADM, ACE, ACKR3, ADRB2, AGER, AGT, AGTR1, AHR, AHRR, AKAP1, APLN, ARL2, ARNT, ARRB2, ASH2L, ATG14, ATM, ATP12A, ATP1B1, BARD1, BDKRB2, BECN1, BIRC3,
BMAL1, BMI1, BPIFA1, BRAF, BRCA1, CALCRL, CCR5, CD1D, CD247, CD36, CD3D, CD3E, CD82, CDK16, CENPA, CENPS, CFTR, CGA, CGB3, CHUK, CLOCK, CNOT1, CNOT2, CNOT3, CNR1,
CRY1, CRY2, CXCR2, CXCR4, CYP7A1, DAXX, DDB1, DDB2, DEFB1, DFFA, DFFB, DIO3, DLX2, DLX5, DNAJB4, DNAJC14, EGFR, EGR1, EIF4A3, ENG, EPAS1, ERBB2, ERBB3, ERCC1, ERCC4,
ESR1, ESR2, F2, F2RL3, FAAP24, FAF1, FANCM, FASLG, FLT1, FOS, FSHB, FSHR, GABBR1, GABBR2, GHR, GHSR, GKN2, GPHB5, GRK2, GTF2E1, GTF2E2, H4C16, HEXA, HIF1A, HJURP,
HLA-DPA1, HLA-DPB1, HLA-DQA1, HLA-DQB1, HLF, HNRNPA1, HPS1, HPS4, HPSE, IKBKB, IL15, IL15RA, IL17A, IL17F, IL1B, IL1RN, IL2, IL26, IL2RB, IRF1, IRF2, IRF8, ITGA1, ITGA2, ITGA2B,
ITGB1, ITGB3, JUN, JUND, KDR, KLF6, KMT2A, KMT2C, KRT9, LAMA3, LAMB3, LAMC2, LEO1, LGALS3, LIN7C, MAD2L2, MAFG, MAPK14, MAPK8, MAPK9, MAPKAPK2, MAPRE1, MAPRE2, MAPRE3, MDM2,
MEN1, MET, MLH1, MMP2, MSH2, MSH3, MSH4, MSH5, MUC2, MUC4, MUC5AC, MUC6, MYC, NAE1, NEDD8, NFE2L2, NFKB1, NHERF1, NOCT, NONO, NPLOC4, NPM1, NR0B1, NR0B2, NR1D1,
NR1H2, NR1H3, NR1I2, NR2C1, NR2C2, NR3C1, NR4A1, NR5A2, NRG1, ONECUT1, OPRD1, OPRK1, OXTR, PAF1, PDGFA, PDGFC, PER2, PIK3CA, PIK3CB, PIK3R1, PIK3R2, PLAU, PLCB3, PLXND1, PMS2,
POLD2, POLD3, POLH, PPARG, PPID, PPP1R12A, PRKAR1A, PRKAR1B, PRKCA, PRKCZ, PRKG1, PRLR, PSEN1, PSMG1, PSMG2, PSPC1, PTGFR, PTGS2, RAB9A, RAF1, RAMP1, RARA, RARB, RBBP5, RELA,
REV1, RNF2, RP2, RXRA, RXRB, RXRG, S100A8, S100A9, SCAND1, SCT, SFPQ, SLC10A1, SLC10A2, SLC30A5, SLC30A6, SLC30A8, SLC3A2, SLC4A1, SOCS3, SOD1, SP1, SP3, SPI1, SPTA1, STRA13,
SUMO1, TBCD, TBCE, TBXA2R, TFAP2A, TFDP1, TFF1, TFF2, THBD, THRA, THRB, TLR1, TLR2, TLR6, TNFRSF8, TOP2A, TP53, TRAF2, TRAPPC1, TRAPPC3, TSHR, TUBA1A, U2AF1, U2AF2, UBA3,
UBE2D3, UBE2N, UBE2V2, UBQLN1, UFD1, UVRAG, VCP, VDR, WRN, XRCC1, XRCC5, XRCC6, ZSCAN21

Set: heterodimer
